Compounds and their targets, Probes & Drugs
Organism: Homo sapiens

PD229355: MAPT (biochemical pActivity 4.5)
PD230811: MAPT (biochemical pActivity 4.5)
PD231157: MAPT (biochemical pActivity 4.5)
PD232460: MAPT (biochemical pActivity 4.5)
PD232826: MAPT (biochemical pActivity 4.5)
PD232952: MAPT (biochemical pActivity 4.5)
PD229800: MAPT (biochemical pActivity 4.5); GAA (biochemical pActivity 4.5); TP53 (biochemical pActivity 5.05)
PD233165: MAPT (biochemical pActivity 4.5); HTT (biochemical pActivity 4.6); RORC (biochemical pActivity 4.45)
PD229649: MAPT (biochemical pActivity 4.5); KMT2A (biochemical pActivity 4.55); MEN1 (biochemical pActivity 4.55)
WAY-299867: MAPT (biochemical pActivity 4.5); LEF (biochemical pActivity 5.4); ALDH1A1 (biochemical pActivity 4.4)
SDM25N hydrochloride: MAPT (biochemical pActivity 4.5); MAPK1 (biochemical pActivity 4.8); POLB (biochemical pActivity 4.3)
PD232632: MAPT (biochemical pActivity 4.5); RAB9A (biochemical pActivity 5.4)
PD226471: MAPT (biochemical pActivity 4.5); RORC (biochemical pActivity 6.65); BLM (cellular pActivity 4.58)
PD231315: MAPT (biochemical pActivity 4.5); RXFP1 (biochemical pActivity 4.55)
PD226069: MAPT (biochemical pActivity 4.5); TP53 (biochemical pActivity 4.93)
PD231326: MAPT (biochemical pActivity 4.5); TP53 (biochemical pActivity 5.0)
PD226602: MAPT (biochemical pActivity 4.5); TP53 (biochemical pActivity 5.4)
ML297 Analog: MAPT (biochemical pActivity 4.55)
WAY-627009: MAPT (biochemical pActivity 4.55)
PD226157: MAPT (biochemical pActivity 4.55)
PD226386: MAPT (biochemical pActivity 4.55)
PD226640: MAPT (biochemical pActivity 4.55)
PD227460: MAPT (biochemical pActivity 4.55)
PD228472: MAPT (biochemical pActivity 4.55)
PD228866: MAPT (biochemical pActivity 4.55)
PD229474: MAPT (biochemical pActivity 4.55)
PD229766: MAPT (biochemical pActivity 4.55)
PD231083: MAPT (biochemical pActivity 4.55)
PD231892: MAPT (biochemical pActivity 4.55)
PD233577: MAPT (biochemical pActivity 4.55)
ML122: MAPT (biochemical pActivity 4.55); ALDH1A1 (biochemical pActivity 4.4); MCOLN3 (biochemical pActivity 5.7; cellular pActivity 5.84)
PD229137: MAPT (biochemical pActivity 4.55); ALDH1A1 (biochemical pActivity 6.8)
WAY-334681-A: MAPT (biochemical pActivity 4.55); AMPC (biochemical pActivity 4.5)
PD229627: MAPT (biochemical pActivity 4.55); AMPC (biochemical pActivity 4.6); FBA (biochemical pActivity 6.15)
PD231854: MAPT (biochemical pActivity 4.55); LMNA (biochemical pActivity 4.45); HTT (biochemical pActivity 5.0)
WAY-336581: MAPT (biochemical pActivity 4.55); POLB (biochemical pActivity 4.1)
PD233149: MAPT (biochemical pActivity 4.55); POLB (biochemical pActivity 5.0)
PD231725: MAPT (biochemical pActivity 4.55); POLB (biochemical pActivity 6.5)
WAY-616700: MAPT (biochemical pActivity 4.55); RORC (biochemical pActivity 4.5)
WAY-640810: MAPT (biochemical pActivity 4.55); RORC (biochemical pActivity 4.9)
